RPL26P32 (Homo sapiens): relations recorded in curated interaction databases

RPL26P32 interacts with RIN3 (BioGRID) [PMID 32552912].